Organism: Candida tropicalis MYA-3404
Source: Gene Ontology annotations
Aspect: molecular function
Evidence codes: IEA electronic annotation

Genes annotated directly (1):
- CTRG_03162: enables, IEA

GO term: kynureninase activity
Catalysis of the reaction: L-kynurenine + H2O = anthranilate + L-alanine + H+. Also acts on 3'-hydroxykynurenine and some other (3-arylcarbonyl)- alanines.
Identifier: GO:0030429
Parent terms: is a hydrolase activity, acting on carbon-carbon bonds, in ketonic substances
